hyperkalemia
Mus musculus, Mouse Genome Informatics, Mammalian Phenotype annotations of single-gene genotypes

excessively high concentrations of potassium in the circulating blood; may be due to renal insufficiency or to mineralocorticoid deficiency or resistance

Identifier: MP:0012339
Synonyms: hyperkalaemia; hyperpotassaemia; hyperpotassemia
Parent terms: is a increased circulating potassium level

Genes whose perturbation gives this phenotype (3):
- Wnk4 (WNK lysine deficient protein kinase 4): Wnk4<em1Cjc>/Wnk4<em1Cjc> PMID:30765526
- Cul3 (cullin 3): Cul3<tm1.1Arte>/Cul3<+> PMID:26286618
- Klhl3 (kelch-like 3): Klhl3<tm1.1Esoh>/Klhl3<tm1.1Esoh> PMID:24821705; Klhl3<tm1.1Esoh>/Klhl3<+> PMID:24821705; Klhl3<tm1.1Slin>/Klhl3<+> PMID:30148674; 1 more
